Organism: Homo sapiens
Source: Human Phenotype Ontology gene annotations

Genes with this phenotype in their diseases (4):
- GDAP1 (ganglioside induced differentiation associated protein 1): Autosomal recessive Charcot-Marie-Tooth disease with hoarseness (ORPHA:101097, very frequent)
- LMNA (lamin A/C): Charcot-Marie-Tooth disease type 2B1 (ORPHA:98856, occasional)
- NGF (nerve growth factor): Hereditary sensory and autonomic neuropathy type 5 (ORPHA:64752, frequent)
- NTRK1 (neurotrophic receptor tyrosine kinase 1): Hereditary sensory and autonomic neuropathy type 5 (ORPHA:64752, frequent); hereditary sensory and autonomic neuropathy type 4 (OMIM:256800)

Phenotype: Decreased number of small peripheral myelinated nerve fibers
Identifier: HP:0007249
Synonyms: Decreased number of small peripheral myelinated nerve fibres
Parent terms: is a Decreased number of peripheral myelinated nerve fibers
